Therapeutic Target Database, literature-reported target

Drugs by highest clinical status
Terminated: MX-7065 (inhibitor)
Investigative: BN-82685 (inhibitor); BN-82002 (inhibitor); NSC-663284 (inhibitor)

Function: Tyrosine protein phosphatase required for progression of the cell cycle. When phosphorylated, highly effective in activating G2 cells into prophase. Directly dephosphorylates CDK1 and activates its kinase activity. Functions as a dosage-dependent inducer in mitotic control.
EC number: EC 3.1.3.48
Class: Phosphoric monoester hydrolase
Synonyms: Dual specificity phosphatase Cdc25C; Cdc25C phosphatase
Gene: CDC25C
Target: M-phase inducer phosphatase 3 (MPIP3)
